Unilateral microphthalmos
Homo sapiens, Human Phenotype Ontology gene annotations

A developmental anomaly characterized by abnormal smallness of one eye.

Identifier: HP:0011480
Synonyms: Abnormally small eyeball on one side
Parent terms: is a Microphthalmia

Genes with this phenotype in their diseases (4):
- CAPN15 (calpain 15): oculogastrointestinal-neurodevelopmental syndrome (OMIM:619318, 1/5)
- CHD7 (chromodomain helicase DNA binding protein 7): CHARGE syndrome (OMIM:214800, 2/3)
- GPRASP2 (G protein-coupled receptor associated sorting protein 2): X-linked external auditory canal atresia-dilated internal auditory canal-facial dysmorphism syndrome (OMIM:301018, 1/4)
- SNX10 (sorting nexin 10): autosomal recessive osteopetrosis 8 (OMIM:615085, 1/5)
